# Demyelinating Diseases

Organism: Homo sapiens
Source: Harmonizome dataset HuGE Navigator Gene-Phenotype Associations
Set type: phenotype
Association: gene-phenotype associations by automated GWAS curation
Measurement: genetic association by text-mining

Genes (19):
NR3C1 MPZ MT-TQ HLA-DRB1 MT-TK MT-TL1 RNR2 FCGR3A MTHFR MT-TL2 TREM2 TYROBP FCGR2A CSGALNACT1 MTRR MTR IL2RA IL7R DHFR
